central nervous system projection neuron axonogenesis
Canis lupus familiaris, Gene Ontology annotations

Generation of a long process of a CNS neuron, that carries efferent (outgoing) action potentials from the cell body towards target cells in a different central nervous system region.

Identifier: GO:0021952
Parent terms: is a central nervous system neuron axonogenesis
Child terms with annotated genes: corpus callosum morphogenesis (2); corticospinal tract morphogenesis (1); anterior commissure morphogenesis (2)
Aspect: biological process
Evidence codes: IBA biological aspect of ancestor; IEA electronic annotation

Genes annotated directly (1):
- KIFBP (kinesin family binding protein): involved in, IBA; IEA

Further genes annotated to more specific terms (5):
- C12orf57
- DRAXIN (dorsal inhibitory axon guidance protein)
- EPHA4 (EPH receptor A4)
- NFIB (nuclear factor I B)
- SZT2 (SZT2 subunit of KICSTOR complex)
